Organism: Mus musculus
Source: miEAA, NPInter mature

microRNAs (1):
- mmu-miR-292a-5p

microRNA set: Fam60a
